Set: TCEANC2
Species: Homo sapiens
Database: Enrichr library BioPlex 2017
Set type: proteins that physically interact with the named protein or belong to its complex
Resource: http://bioplex.hms.harvard.edu/

Genes (19):
ANKHD1-EIF4EBP3, ANKRD17, ARIH1, ARK2N, CDC34, CTR9, DCAF1, DCAF16, HTATSF1, PHKA2, PHKG2, PPM1G, RAD18, SLC4A1AP, UBE2R2, UBXN7, WASHC2A, WASHC4, WDR70
